Organism: Rattus norvegicus
Source: Gene Ontology annotations
Aspect: biological process
Evidence codes: IMP mutant phenotype; ISO sequence orthology; ISS sequence or structural similarity

Genes annotated directly (6):
- Afdn (afadin, adherens junction formation factor): involved in, ISO
- Gorasp1 (golgi reassembly stacking protein 1): involved in, ISS; ISO
- Gorasp2 (golgi reassembly stacking protein 2): involved in, ISS; ISO
- Nectin3 (nectin cell adhesion molecule 3): involved in, ISO
- Rdx (radixin): involved in, IMP (occurs in thyroid follicular cell; has input Rapgef3) PMID:21047789
- Snx27 (sorting nexin 27): involved in, IMP PMID:25071192

Further genes annotated to more specific terms (55):
Gga2 Rab7a Lrrc1 Golph3l Trarg1 Bbs1 Stx11 Arl6 Scarb2 Rab34 Sys1 Amn Gga3 Macf1 Krt18 Rab11fip3 Snap23 Grip1 Golph3 Gga1 Rilpl2 Nsf Rab26 Arfrp1 Rilpl1
Nme4 Phaf1 Kif13a Vamp3 Vamp5 Rab8a Golga7 Vamp4 Sorl1 Optn Prepl Rab10 Bbs2 Rab11a Sptbn1 Vamp7 Vamp2 Blzf1 Lrrc7 Ank3 Erbin Rab31 Nsg1 Atp6ap1 Vps35
Washc1 Grip2 Scrib Myo5b Golga4

GO term: establishment of protein localization to plasma membrane
The directed movement of a protein to a specific location in a plasma membrane.
Identifier: GO:0061951
Parent terms: is a establishment of protein localization to membrane
Child terms with annotated genes: Golgi to plasma membrane protein transport (33); endosome to plasma membrane protein transport (21); protein transport from ciliary membrane to plasma membrane (3)
